Organism: Homo sapiens
Source: ChEA3 tissue library, lung
Content: genes co-expressed with the factor in samples of this tissue

Co-expressed genes (300):
RP11-49P4.7, OR10AE3P, CTD-2139B15.1, PITX3, RP11-474G23.1, CALR3, AC005307.3, RP11-109L13.5, AC006486.9, OR8B9P, H2BC13, KIF4B, DDX12P, AC145212.1, AC006538.4, CTB-60B18.22, VAX2, RP11-475E11.9, BOLA2P1, HAPLN2, CTB-14A14.2, ZNRF2P3, GBX2, H2AC3P, H2AC10P,
DAP3, CT62, AF131216.1, KCNK15, RP11-96L14.8, EXOSC3, WDR70, RP5-862P8.3, H2BC7, DHX37, ABCC11, RTEL1, AURKB, RRP7BP, RPS6KB2, RBM15, H2AC11, ATXN7L2, VSIG8, TAF13, KLF2P3, PTCD3, H3C8, AC004987.10, ID3,
CDCA3, ST7L, CRH, LRPPRC, DAMA-236L13.20, ADGRF3, HCG4P5, H2BC15, H4C3, EMG1, GARIN5A, HJURP, UFSP1, WDR4, TROAP, AC018712.2, TCHH, KHDC4, TEKT4P2, RP11-977G19.10, C19orf81, ACAD9, ADRA2C, H4C16, MECR,
PMS2P4, GPHN, RP11-77K12.1, RBM19, PAX3, DNAAF19, RP1-169K13.3, CCDC142, AJM1, SLC45A1, MAP3K14, H2BC4, MAGOHB, RAD51AP1, RCC1, RP11-53M11.5, CCR10, BRME1, RP11-209A2.1, RP11-33B1.1, LNP1, DDX27, TRMT11, CCDC137, TPM3,
XXBAC-BPG246D15.9, RP11-1021N1.1, PPAN, RMND1, PEX14, NOP2, KCTD13, TMEM217, HOXD11, ANKRD63, WT1, FIGNL2, H4C8, CHTF18, SYCP2L, H4C5, FAM117A, SACK1D, IFT80, PHF20, IGHMBP2, MYBBP1A, RBM39, RNGTT, RP11-196G11.1,
PHOSPHO2, UBE2C, ITFG2, PMS2P1, GJB7, TFPI2, DNAJC11, CTPS1, PIBF1, PSMD1, USP39, AC141586.5, ZNF786, THUMPD2, RP1-34B20.21, GAPDH, NAGS, TIGAR, PANK4, RPS21, RARRES2P11, NUP43, SRSF2, PDSS1, NPY,
RAD1, RFC5, TFAP2C, KLF14, NOP58, GATA4, CKS1B, FBXO47, CCDC140, FOXL2, MEOX1, MNAT1, NUP35, SRBD1, RRM2, RAD54L, IGF2BP3, RBM14-RBM4, PUS1, TFAP2A, DDN, RP11-22B23.1, PRPF38B, CROCCP2, TMPOP1,
AL121578.7, DBF4B, CDCA2, RP1-313L4.4, TGIF1, TRAIP, PMS2, CGAS, DCUN1D4, FAM86GP, RP11-446E24.4, GDF9, PUS7, SRSF10, CDC6, DNAJA1, ARHGEF39, SPMAP2L, PMF1-BGLAP, RPS15, WRAP53, RP11-140C5.3, MRPS30, UNC93B4, NPHP3-ACAD11,
OR8B10P, DIAPH3, OTP, PPP6R3, DLX2, AFG2A, AC104532.2, MATN1, ZNF586, ARMH4, RP11-262H14.5, CIP2A, ISL2, RP11-613H2.3, METTL1, ALG8, DDX31, ACTR3B, CTD-3105H18.16, RP5-874C20.8, ARL14, MORN1, HNRNPA2B1, SEMA4D, SMG5,
NDUFC2-KCTD14, FANCA, FBF1, TAF2, C5orf34, MELK, UBE2S, SOX3, RNF216, FAHD2A, NOM1, ZNF775, RP11-305E17.4, SDHAF4, POLR2A, H2BC26, NLRP14, SULT4A1, H3C10, TOE1, RP11-849H4.2, VIM, POLR1E, RP11-302M6.4, KREMEN2,
ANGPTL6, RP11-20I23.3, DDX20, FAM43B, ADCK5, CDCA8, NDOR1, MMP17, CLNS1A, CEP128, C12orf57, INO80B, PKMYT1, CROCCP4, PPIA, PPOX, ANAPC7, AL358852.1, RIPPLY2, NOS2P1, ZNF767P, DCAF8, PTPN1, FAM86HP, RRP9,
RFC3, PRKDC, ZNF852, H2BC18, PRPF18, MAGOH, CLTA, AUNIP, POLR3B, L3HYPDH, C1orf122, CTNNBL1, THADA, GPR19, SLC4A7, MCM10, SART3, FAM222B, TRMT10C, RNF121, ZCCHC7, FLAD1, CTD-2583A14.10, PPAT, RP11-554D14.2

Transcription factor: UNCX (UNC homeobox)
